Organism: Homo sapiens
Source: miEAA, KEGG mature

microRNAs (1439):
hsa-miR-920, hsa-miR-3927-3p, hsa-miR-6893-3p, hsa-miR-5581-5p, hsa-miR-4755-5p, hsa-miR-3130-3p, hsa-miR-6764-3p, hsa-miR-711, hsa-miR-6777-3p, hsa-miR-5195-3p, hsa-miR-4432, hsa-miR-142-3p, hsa-miR-4434, hsa-miR-30a-5p, hsa-miR-6876-5p, hsa-miR-2355-5p, hsa-miR-155-5p, hsa-miR-3173-5p, hsa-miR-34b-3p, hsa-miR-4763-3p, hsa-miR-30e-3p, hsa-miR-4261, hsa-miR-6503-3p, hsa-miR-548ap-5p, hsa-miR-6887-3p,
hsa-miR-370-3p, hsa-miR-4477b, hsa-miR-607, hsa-miR-623, hsa-miR-548ar-5p, hsa-miR-8080, hsa-miR-548s, hsa-miR-887-5p, hsa-miR-708-3p, hsa-miR-4716-3p, hsa-miR-216a-5p, hsa-miR-32-3p, hsa-miR-8085, hsa-miR-6872-3p, hsa-miR-4790-3p, hsa-miR-371b-5p, hsa-miR-7162-3p, hsa-miR-3194-5p, hsa-miR-4254, hsa-miR-1257, hsa-miR-2681-5p, hsa-miR-450a-1-3p, hsa-miR-2278, hsa-miR-9-3p, hsa-miR-609,
hsa-miR-619-3p, hsa-miR-548a-3p, hsa-miR-3666, hsa-miR-193a-5p, hsa-miR-6846-5p, hsa-miR-1304-3p, hsa-miR-4741, hsa-miR-365a-5p, hsa-miR-887-3p, hsa-miR-410-3p, hsa-miR-4475, hsa-miR-3128, hsa-miR-500a-5p, hsa-miR-519e-5p, hsa-miR-5193, hsa-miR-455-5p, hsa-miR-6790-3p, hsa-miR-524-5p, hsa-miR-4670-3p, hsa-miR-92b-5p, hsa-miR-206, hsa-miR-423-3p, hsa-miR-6746-5p, hsa-miR-5697, hsa-miR-96-5p,
hsa-miR-6751-3p, hsa-miR-33b-5p, hsa-miR-3143, hsa-miR-136-3p, hsa-miR-196a-3p, hsa-miR-575, hsa-miR-135b-5p, hsa-miR-378c, hsa-miR-1910-5p, hsa-miR-4789-3p, hsa-miR-6895-5p, hsa-miR-4270, hsa-miR-3074-5p, hsa-miR-143-3p, hsa-miR-5089-5p, hsa-miR-924, hsa-miR-3157-5p, hsa-miR-200c-3p, hsa-miR-5692a, hsa-miR-541-5p, hsa-miR-548av-5p, hsa-miR-6807-5p, hsa-miR-7113-5p, hsa-miR-584-5p, hsa-miR-550b-2-5p,
hsa-miR-8082, hsa-miR-6827-5p, hsa-miR-377-3p, hsa-miR-6738-5p, hsa-miR-340-5p, hsa-miR-6747-3p, hsa-miR-184, hsa-miR-3658, hsa-miR-3120-3p, hsa-miR-661, hsa-miR-208a-3p, hsa-miR-4793-3p, hsa-miR-8055, hsa-miR-6072, hsa-miR-6880-5p, hsa-miR-6507-5p, hsa-miR-145-5p, hsa-miR-4691-3p, hsa-miR-3934-5p, hsa-miR-148a-3p, hsa-miR-6865-3p, hsa-miR-548aj-5p, hsa-miR-378a-5p, hsa-miR-320d, hsa-miR-6511a-3p,
hsa-miR-2053, hsa-miR-1271-3p, hsa-miR-494-5p, hsa-miR-150-5p, hsa-miR-16-2-3p, hsa-miR-194-5p, hsa-miR-590-3p, hsa-miR-4326, hsa-miR-4673, hsa-miR-4294, hsa-miR-6810-5p, hsa-miR-4295, hsa-miR-7973, hsa-miR-8064, hsa-miR-6879-5p, hsa-miR-664a-3p, hsa-miR-4635, hsa-miR-18a-5p, hsa-miR-4764-3p, hsa-miR-520b-3p, hsa-miR-378a-3p, hsa-miR-4252, hsa-miR-541-3p, hsa-miR-5691, hsa-miR-3157-3p,
hsa-miR-6886-3p, hsa-miR-4796-5p, hsa-miR-371b-3p, hsa-miR-155-3p, hsa-miR-488-5p, hsa-miR-629-3p, hsa-miR-6867-3p, hsa-miR-15b-5p, hsa-miR-6881-3p, hsa-miR-548aq-5p, hsa-miR-127-3p, hsa-miR-4667-3p, hsa-miR-4275, hsa-miR-7-2-3p, hsa-miR-3689c, hsa-miR-190a-3p, hsa-miR-6759-3p, hsa-miR-5572, hsa-miR-890, hsa-miR-3135b, hsa-miR-6728-5p, hsa-miR-4324, hsa-miR-5188, hsa-miR-4734, hsa-miR-876-5p,
hsa-miR-5001-5p, hsa-miR-193b-3p, hsa-miR-29c-3p, hsa-miR-323b-5p, hsa-miR-4315, hsa-miR-4710, hsa-miR-3191-3p, hsa-miR-149-5p, hsa-miR-6848-5p, hsa-miR-4695-3p, hsa-miR-548av-3p, hsa-miR-520e-3p, hsa-miR-4482-3p, hsa-miR-7856-5p, hsa-miR-216b-3p, hsa-miR-4740-3p, hsa-miR-6813-5p, hsa-miR-4685-3p, hsa-miR-4271, hsa-miR-550a-3p, hsa-miR-425-3p, hsa-miR-1225-3p, hsa-miR-30d-3p, hsa-miR-4744, hsa-miR-493-3p,
hsa-miR-369-3p, hsa-miR-6742-3p, hsa-miR-138-2-3p, hsa-miR-28-3p, hsa-miR-451b, hsa-let-7a-5p, hsa-miR-4728-5p, hsa-miR-548b-5p, hsa-miR-654-5p, hsa-miR-4524a-5p, hsa-miR-6736-3p, hsa-miR-5088-3p, hsa-miR-4751, hsa-miR-25-3p, hsa-miR-4487, hsa-miR-383-5p, hsa-miR-4649-3p, hsa-miR-6846-3p, hsa-miR-506-3p, hsa-miR-127-5p, hsa-miR-6787-3p, hsa-miR-30c-1-3p, hsa-miR-4436b-5p, hsa-miR-1267, hsa-miR-660-3p,
hsa-miR-6128, hsa-miR-6499-3p, hsa-miR-3689a-3p, hsa-miR-4685-5p, hsa-miR-4251, hsa-miR-7854-3p, hsa-miR-548h-5p, hsa-miR-376a-3p, hsa-miR-30b-3p, hsa-miR-152-3p, hsa-miR-4638-5p, hsa-miR-300, hsa-miR-425-5p, hsa-miR-153-5p, hsa-miR-4801, hsa-miR-557, hsa-miR-362-5p, hsa-miR-564, hsa-miR-6079, hsa-miR-3161, hsa-miR-4665-3p, hsa-miR-302d-5p, hsa-miR-3692-3p, hsa-miR-297, hsa-miR-5093,
hsa-miR-6765-3p, hsa-miR-5194, hsa-miR-4500, hsa-miR-6787-5p, hsa-miR-449a, hsa-miR-214-3p, hsa-miR-4423-5p, hsa-miR-450b-3p, hsa-miR-4511, hsa-miR-4651, hsa-miR-4262, hsa-miR-1307-3p, hsa-miR-4436a, hsa-miR-496, hsa-miR-580-3p, hsa-miR-1205, hsa-miR-431-5p, hsa-miR-5003-3p, hsa-miR-29b-1-5p, hsa-miR-545-5p, hsa-miR-515-5p, hsa-miR-892c-5p, hsa-miR-1252-3p, hsa-miR-29a-3p, hsa-miR-23a-3p,
hsa-miR-3163, hsa-miR-3148, hsa-miR-8086, hsa-miR-4438, hsa-miR-526b-3p, hsa-miR-6728-3p, hsa-miR-26a-1-3p, hsa-miR-4533, hsa-miR-624-3p, hsa-miR-6847-3p, hsa-miR-3672, hsa-miR-4795-5p, hsa-miR-3183, hsa-miR-107, hsa-miR-4692, hsa-miR-449b-3p, hsa-miR-4695-5p, hsa-miR-7157-5p, hsa-miR-618, hsa-miR-141-5p, hsa-miR-6769b-3p, hsa-miR-3622b-3p, hsa-miR-5685, hsa-miR-449b-5p, hsa-miR-4311,
hsa-miR-490-5p, hsa-miR-4264, hsa-miR-6743-5p, hsa-miR-518a-5p, hsa-miR-567, hsa-miR-3613-3p, hsa-miR-6737-5p, hsa-miR-1255b-5p, hsa-miR-1914-3p, hsa-miR-18b-3p, hsa-miR-658, hsa-miR-510-5p, hsa-miR-183-3p, hsa-miR-5192, hsa-miR-4476, hsa-miR-3689b-3p, hsa-miR-4666b, hsa-miR-200b-3p, hsa-miR-101-3p, hsa-miR-7162-5p, hsa-miR-211-5p, hsa-miR-539-3p, hsa-miR-6792-3p, hsa-miR-345-5p, hsa-miR-503-5p,
hsa-miR-508-5p, hsa-miR-6856-3p, hsa-miR-3927-5p, hsa-miR-1228-3p, hsa-miR-5690, hsa-miR-6852-5p, hsa-miR-6786-3p, hsa-miR-765, hsa-miR-6849-3p, hsa-miR-6862-5p, hsa-miR-181a-5p, hsa-miR-4287, hsa-miR-4799-5p, hsa-miR-106b-3p, hsa-miR-8076, hsa-miR-6134, hsa-miR-569, hsa-miR-625-5p, hsa-miR-6858-5p, hsa-miR-372-5p, hsa-miR-6831-5p, hsa-miR-4643, hsa-miR-4689, hsa-miR-18a-3p, hsa-miR-2115-5p,
hsa-miR-6516-3p, hsa-miR-4638-3p, hsa-miR-637, hsa-miR-4469, hsa-miR-3671, hsa-miR-1207-3p, hsa-miR-4775, hsa-miR-455-3p, hsa-miR-4736, hsa-miR-548ae-3p, hsa-miR-584-3p, hsa-miR-4733-5p, hsa-miR-125a-5p, hsa-miR-885-5p, hsa-miR-646, hsa-miR-642b-3p, hsa-miR-6884-5p, hsa-miR-3941, hsa-miR-1224-5p, hsa-miR-504-3p, hsa-miR-4693-3p, hsa-miR-7107-5p, hsa-miR-92a-3p, hsa-miR-3944-5p, hsa-miR-939-5p,
hsa-miR-4482-5p, hsa-miR-542-5p, hsa-miR-548a-5p, hsa-miR-548ak, hsa-miR-4653-3p, hsa-miR-16-1-3p, hsa-miR-525-5p, hsa-miR-876-3p, hsa-miR-3976, hsa-miR-3972, hsa-miR-193a-3p, hsa-miR-6875-3p, hsa-miR-8054, hsa-miR-423-5p, hsa-miR-877-3p, hsa-miR-4268, hsa-miR-1909-3p, hsa-miR-3910, hsa-miR-7158-5p, hsa-miR-6716-5p, hsa-miR-548o-3p, hsa-miR-19b-1-5p, hsa-miR-4713-5p, hsa-let-7g-5p, hsa-miR-3652,
hsa-miR-4520-3p, hsa-miR-326, hsa-miR-6732-3p, hsa-miR-9500, hsa-miR-301b-3p, hsa-miR-3688-3p, hsa-miR-3194-3p, hsa-miR-1468-5p, hsa-miR-4423-3p, hsa-miR-186-5p, hsa-miR-548c-3p, hsa-miR-511-3p, hsa-miR-4690-5p, hsa-miR-3960, hsa-miR-1247-3p, hsa-miR-599, hsa-miR-1273h-3p, hsa-miR-10a-5p, hsa-miR-10b-3p, hsa-miR-3173-3p, hsa-miR-1200, hsa-miR-202-3p, hsa-miR-1827, hsa-miR-7113-3p, hsa-miR-26a-5p,
hsa-miR-6794-3p, hsa-miR-7112-5p, hsa-miR-4722-3p, hsa-miR-1266-5p, hsa-miR-1277-5p, hsa-miR-548n, hsa-miR-485-5p, hsa-miR-4703-3p, hsa-miR-4781-3p, hsa-miR-6873-3p, hsa-miR-6744-5p, hsa-miR-651-3p, hsa-miR-23c, hsa-miR-532-5p, hsa-miR-610, hsa-miR-365a-3p, hsa-miR-8071, hsa-miR-4694-3p, hsa-miR-6755-5p, hsa-miR-6791-3p, hsa-miR-3202, hsa-miR-4518, hsa-miR-130a-5p, hsa-miR-129-5p, hsa-miR-4464,
hsa-miR-3158-5p, hsa-miR-302b-3p, hsa-miR-6747-5p, hsa-miR-1261, hsa-miR-7154-3p, hsa-miR-449c-5p, hsa-miR-7160-5p, hsa-miR-183-5p, hsa-miR-4510, hsa-miR-769-3p, hsa-miR-5006-3p, hsa-miR-6807-3p, hsa-miR-139-3p, hsa-miR-1253, hsa-miR-3686, hsa-miR-4502, hsa-miR-4738-3p, hsa-miR-181b-3p, hsa-miR-548az-5p, hsa-miR-6793-5p, hsa-miR-126-3p, hsa-miR-219a-1-3p, hsa-miR-6131, hsa-miR-185-5p, hsa-miR-1301-3p,
hsa-miR-6890-3p, hsa-miR-8072, hsa-miR-6750-5p, hsa-miR-548k, hsa-miR-1915-3p, hsa-miR-4463, hsa-miR-182-3p, hsa-miR-302b-5p, hsa-miR-143-5p, hsa-miR-6512-3p, hsa-miR-4722-5p, hsa-miR-4448, hsa-miR-205-3p, hsa-miR-372-3p, hsa-miR-2054, hsa-miR-3615, hsa-miR-6833-3p, hsa-miR-4999-5p, hsa-miR-5591-5p, hsa-miR-7843-5p, hsa-miR-424-5p, hsa-miR-6784-5p, hsa-miR-6516-5p, hsa-miR-122-5p, hsa-miR-335-5p,
hsa-miR-3678-3p, hsa-miR-2115-3p, hsa-miR-4687-3p, hsa-miR-4428, hsa-miR-3912-5p, hsa-miR-29b-3p, hsa-miR-26b-5p, hsa-miR-3617-3p, hsa-miR-363-3p, hsa-miR-559, hsa-miR-548f-3p, hsa-miR-1260b, hsa-miR-6843-3p, hsa-miR-4742-3p, hsa-miR-6751-5p, hsa-miR-7-5p, hsa-miR-4289, hsa-miR-1252-5p, hsa-miR-5688, hsa-miR-1268a, hsa-miR-3190-5p, hsa-miR-4756-5p, hsa-miR-5010-3p, hsa-miR-4430, hsa-miR-6821-5p,
hsa-miR-346, hsa-miR-335-3p, hsa-miR-4272, hsa-miR-454-3p, hsa-miR-122b-3p, hsa-miR-548ar-3p, hsa-miR-4652-5p, hsa-miR-375-3p, hsa-miR-27b-3p, hsa-miR-5693, hsa-miR-6758-5p, hsa-miR-17-5p, hsa-miR-6890-5p, hsa-miR-539-5p, hsa-miR-15a-3p, hsa-miR-483-5p, hsa-miR-135a-5p, hsa-miR-149-3p, hsa-miR-548ay-5p, hsa-miR-96-3p, hsa-miR-4307, hsa-miR-495-5p, hsa-miR-199a-5p, hsa-miR-6731-5p, hsa-miR-4691-5p,
hsa-miR-302a-5p, hsa-miR-5698, hsa-miR-491-5p, hsa-miR-3124-3p, hsa-miR-548ae-5p, hsa-miR-659-3p, hsa-miR-6789-3p, hsa-miR-429, hsa-miR-4253, hsa-miR-6729-3p, hsa-miR-8077, hsa-miR-6797-5p, hsa-miR-378g, hsa-miR-142-5p, hsa-miR-193b-5p, hsa-miR-6752-3p, hsa-miR-4684-5p, hsa-miR-889-5p, hsa-miR-92b-3p, hsa-miR-548au-5p, hsa-miR-4524b-5p, hsa-miR-374b-5p, hsa-miR-195-5p, hsa-miR-6795-3p, hsa-miR-302c-3p,
hsa-miR-6815-3p, hsa-miR-3924, hsa-miR-6851-3p, hsa-miR-6832-5p, hsa-miR-4512, hsa-let-7a-2-3p, hsa-miR-6768-3p, hsa-miR-450b-5p, hsa-miR-558, hsa-miR-1276, hsa-miR-6124, hsa-miR-3141, hsa-miR-6818-5p, hsa-miR-4768-5p, hsa-miR-3664-3p, hsa-miR-670-3p, hsa-miR-514b-5p, hsa-miR-4258, hsa-miR-4725-3p, hsa-miR-545-3p, hsa-miR-574-3p, hsa-miR-6788-5p, hsa-miR-4493, hsa-miR-942-5p, hsa-miR-6783-5p,
hsa-miR-550a-5p, hsa-miR-6779-5p, hsa-miR-196b-5p, hsa-miR-5089-3p, hsa-miR-511-5p, hsa-miR-4452, hsa-miR-106a-5p, hsa-miR-6782-5p, hsa-miR-6857-5p, hsa-miR-542-3p, hsa-miR-4720-3p, hsa-miR-7152-5p, hsa-miR-3133, hsa-miR-4539, hsa-miR-647, hsa-miR-181b-5p, hsa-miR-4279, hsa-miR-4505, hsa-miR-642a-3p, hsa-miR-3155b, hsa-miR-3668, hsa-miR-548t-5p, hsa-miR-3138, hsa-miR-3973, hsa-miR-4753-3p,
hsa-miR-23a-5p, hsa-miR-7706, hsa-miR-4778-5p, hsa-miR-3122, hsa-miR-4747-5p, hsa-miR-573, hsa-miR-548w, hsa-miR-5189-5p, hsa-miR-4302, hsa-miR-187-5p, hsa-miR-5585-3p, hsa-miR-4747-3p, hsa-miR-100-5p, hsa-miR-3614-3p, hsa-miR-766-5p, hsa-miR-451a, hsa-miR-6736-5p, hsa-miR-548ah-5p, hsa-miR-378d, hsa-miR-181b-2-3p, hsa-miR-4729, hsa-miR-1305, hsa-miR-1245b-3p, hsa-miR-101-5p, hsa-miR-582-5p,
hsa-miR-218-5p, hsa-miR-7703, hsa-miR-1343-5p, hsa-miR-520c-3p, hsa-miR-4796-3p, hsa-miR-6829-3p, hsa-miR-6720-5p, hsa-miR-204-5p, hsa-miR-28-5p, hsa-miR-562, hsa-miR-4786-5p, hsa-miR-4757-5p, hsa-miR-103a-2-5p, hsa-miR-4436b-3p, hsa-miR-4441, hsa-miR-1825, hsa-miR-493-5p, hsa-miR-185-3p, hsa-miR-1234-3p, hsa-miR-3175, hsa-miR-762, hsa-miR-33a-5p, hsa-miR-4292, hsa-miR-940, hsa-miR-4665-5p,
hsa-miR-520h, hsa-miR-8485, hsa-miR-3192-5p, hsa-miR-548l, hsa-miR-215-5p, hsa-miR-520d-5p, hsa-miR-3619-5p, hsa-miR-4725-5p, hsa-miR-1298-5p, hsa-miR-196a-5p, hsa-miR-139-5p, hsa-miR-4690-3p, hsa-miR-4433a-3p, hsa-miR-331-3p, hsa-miR-615-3p, hsa-miR-3682-5p, hsa-miR-6878-5p, hsa-miR-520a-3p, hsa-miR-1197, hsa-miR-1323, hsa-miR-3187-5p, hsa-miR-5689, hsa-miR-373-5p, hsa-miR-4468, hsa-miR-4309,
hsa-miR-6808-3p, hsa-miR-24-3p, hsa-miR-3184-5p, hsa-miR-31-5p, hsa-miR-154-5p, hsa-miR-6864-3p, hsa-miR-135b-3p, hsa-miR-1224-3p, hsa-miR-382-3p, hsa-miR-651-5p, hsa-miR-625-3p, hsa-miR-3688-5p, hsa-miR-4633-5p, hsa-miR-5588-5p, hsa-miR-3622b-5p, hsa-miR-6513-5p, hsa-miR-486-5p, hsa-miR-548aw, hsa-miR-5692c, hsa-miR-6827-3p, hsa-miR-525-3p, hsa-miR-1233-5p, hsa-miR-1199-5p, hsa-miR-4478, hsa-miR-5011-5p,
hsa-miR-2114-5p, hsa-miR-4644, hsa-miR-181c-5p, hsa-miR-3137, hsa-miR-4701-3p, hsa-miR-513c-3p, hsa-miR-3646, hsa-miR-4789-5p, hsa-miR-548ad-5p, hsa-miR-466, hsa-miR-6773-3p, hsa-miR-27b-5p, hsa-miR-7106-5p, hsa-miR-873-3p, hsa-miR-760, hsa-miR-1184, hsa-miR-19a-3p, hsa-miR-877-5p, hsa-miR-374a-3p, hsa-miR-548bb-5p, hsa-miR-4310, hsa-miR-769-5p, hsa-miR-19a-5p, hsa-miR-376c-3p, hsa-miR-3914,
hsa-miR-6764-5p, hsa-miR-6868-5p, hsa-miR-219b-3p, hsa-miR-4708-5p, hsa-miR-367-3p, hsa-miR-132-3p, hsa-miR-548am-5p, hsa-miR-638, hsa-miR-603, hsa-miR-3616-5p, hsa-miR-4645-5p, hsa-miR-6804-5p, hsa-miR-767-3p, hsa-miR-548v, hsa-miR-4779, hsa-miR-5787, hsa-miR-3690, hsa-miR-452-3p, hsa-miR-6772-5p, hsa-miR-500b-5p, hsa-miR-4652-3p, hsa-miR-513a-3p, hsa-miR-518c-5p, hsa-miR-608, hsa-miR-19b-3p,
hsa-miR-4496, hsa-miR-409-3p, hsa-miR-6875-5p, hsa-miR-199a-3p, hsa-miR-4524b-3p, hsa-miR-6780a-5p, hsa-miR-3916, hsa-miR-34c-3p, hsa-miR-4429, hsa-miR-6824-3p, hsa-miR-122-3p, hsa-miR-5006-5p, hsa-miR-205-5p, hsa-miR-374a-5p, hsa-miR-548am-3p, hsa-miR-580-5p, hsa-miR-3180-5p, hsa-miR-320b, hsa-miR-4672, hsa-miR-8053, hsa-miR-6734-3p, hsa-miR-1296-5p, hsa-miR-8069, hsa-miR-296-3p, hsa-miR-1913,
hsa-miR-103b, hsa-miR-17-3p, hsa-miR-3662, hsa-miR-6840-3p, hsa-let-7f-5p, hsa-miR-329-3p, hsa-miR-4328, hsa-miR-208b-3p, hsa-miR-561-5p, hsa-miR-6511a-5p, hsa-miR-3908, hsa-miR-548az-3p, hsa-miR-891a-3p, hsa-miR-574-5p, hsa-miR-6777-5p, hsa-miR-144-3p, hsa-miR-3605-5p, hsa-miR-520a-5p, hsa-miR-487a-3p, hsa-miR-4534, hsa-miR-3074-3p, hsa-miR-5582-3p, hsa-miR-16-5p, hsa-miR-92a-2-5p, hsa-miR-5705,
hsa-miR-224-5p, hsa-miR-2110, hsa-miR-509-3-5p, hsa-miR-3065-5p, hsa-miR-203a-3p, hsa-miR-7158-3p, hsa-miR-544a, hsa-miR-1248, hsa-miR-652-3p, hsa-miR-381-3p, hsa-miR-130a-3p, hsa-miR-1249-5p, hsa-miR-4325, hsa-miR-1249-3p, hsa-miR-6735-5p, hsa-miR-497-5p, hsa-miR-128-3p, hsa-miR-4317, hsa-miR-6864-5p, hsa-miR-626, hsa-miR-365b-3p, hsa-miR-4282, hsa-miR-125a-3p, hsa-miR-520g-3p, hsa-miR-342-5p,
hsa-miR-6866-3p, hsa-miR-3614-5p, hsa-miR-627-3p, hsa-miR-9-5p, hsa-miR-513c-5p, hsa-miR-1262, hsa-miR-4455, hsa-miR-4676-5p, hsa-miR-548i, hsa-miR-6726-5p, hsa-miR-6893-5p, hsa-miR-21-5p, hsa-miR-6853-5p, hsa-miR-4755-3p, hsa-miR-512-5p, hsa-miR-410-5p, hsa-miR-3134, hsa-miR-548d-5p, hsa-miR-342-3p, hsa-miR-505-3p, hsa-miR-6756-5p, hsa-miR-4634, hsa-miR-668-3p, hsa-miR-5584-5p, hsa-miR-99b-3p,
hsa-miR-548aq-3p, hsa-miR-330-3p, hsa-miR-1233-3p, hsa-miR-378h, hsa-miR-324-5p, hsa-miR-197-3p, hsa-miR-6794-5p, hsa-miR-30a-3p, hsa-miR-6845-3p, hsa-miR-219a-2-3p, hsa-miR-6081, hsa-miR-4277, hsa-miR-7156-3p, hsa-miR-548ab, hsa-miR-6876-3p, hsa-miR-4772-5p, hsa-miR-380-5p, hsa-miR-4660, hsa-miR-3162-5p, hsa-miR-505-5p, hsa-miR-6753-5p, hsa-miR-5011-3p, hsa-let-7e-5p, hsa-miR-4474-3p, hsa-miR-6838-5p,
hsa-miR-944, hsa-miR-4531, hsa-miR-203a-5p, hsa-miR-216b-5p, hsa-miR-6785-5p, hsa-miR-6858-3p, hsa-miR-22-3p, hsa-miR-18b-5p, hsa-miR-499a-5p, hsa-miR-548j-5p, hsa-miR-3126-5p, hsa-miR-5700, hsa-miR-140-3p, hsa-miR-4477a, hsa-miR-6722-3p, hsa-miR-4300, hsa-miR-4762-5p, hsa-miR-10b-5p, hsa-miR-106a-3p, hsa-miR-1288-5p, hsa-miR-6819-5p, hsa-miR-374c-5p, hsa-miR-520f-5p, hsa-let-7b-5p, hsa-miR-613,
hsa-miR-126-5p, hsa-miR-5582-5p, hsa-miR-214-5p, hsa-miR-3192-3p, hsa-miR-4770, hsa-miR-6129, hsa-miR-373-3p, hsa-miR-4773, hsa-miR-7160-3p, hsa-miR-6078, hsa-miR-6090, hsa-miR-130b-5p, hsa-miR-4453, hsa-miR-4739, hsa-miR-6828-5p, hsa-miR-708-5p, hsa-miR-4799-3p, hsa-miR-6083, hsa-miR-4492, hsa-miR-6780a-3p, hsa-miR-384, hsa-miR-4720-5p, hsa-miR-378e, hsa-miR-4515, hsa-miR-6778-3p,
hsa-miR-1270, hsa-miR-1321, hsa-miR-6840-5p, hsa-miR-3926, hsa-miR-548f-5p, hsa-miR-6809-5p, hsa-miR-3680-3p, hsa-miR-663a, hsa-miR-6822-5p, hsa-miR-4301, hsa-miR-4659b-3p, hsa-miR-6837-5p, hsa-miR-20a-3p, hsa-miR-137-3p, hsa-miR-583, hsa-miR-6504-3p, hsa-miR-6780b-5p, hsa-miR-671-5p, hsa-miR-4420, hsa-miR-1273h-5p, hsa-miR-378i, hsa-miR-4304, hsa-miR-3934-3p, hsa-miR-1285-3p, hsa-miR-8052,
hsa-miR-3606-3p, hsa-miR-576-5p, hsa-miR-6501-5p, hsa-miR-320c, hsa-miR-195-3p, hsa-miR-6885-3p, hsa-miR-5088-5p, hsa-miR-1295b-5p, hsa-miR-7110-3p, hsa-miR-6727-3p, hsa-miR-548as-5p, hsa-miR-1268b, hsa-miR-4498, hsa-miR-586, hsa-miR-6740-3p, hsa-miR-889-3p, hsa-miR-203b-3p, hsa-miR-6812-5p, hsa-miR-4330, hsa-miR-5580-3p, hsa-miR-6511b-3p, hsa-miR-5003-5p, hsa-miR-744-3p, hsa-miR-133a-3p, hsa-miR-5002-3p,
hsa-miR-6805-3p, hsa-miR-6891-3p, hsa-miR-138-5p, hsa-miR-7974, hsa-miR-4748, hsa-miR-6798-5p, hsa-miR-3130-5p, hsa-miR-1976, hsa-miR-3140-3p, hsa-miR-20b-5p, hsa-miR-2861, hsa-miR-20a-5p, hsa-miR-5703, hsa-miR-548j-3p, hsa-miR-6841-5p, hsa-miR-1908-5p, hsa-miR-6165, hsa-miR-330-5p, hsa-miR-6883-5p, hsa-miR-612, hsa-miR-570-3p, hsa-miR-340-3p, hsa-miR-200a-3p, hsa-miR-1244, hsa-miR-556-3p,
hsa-miR-6804-3p, hsa-miR-671-3p, hsa-miR-133b, hsa-miR-7114-3p, hsa-miR-1295b-3p, hsa-miR-1238-3p, hsa-miR-324-3p, hsa-miR-5007-5p, hsa-miR-4517, hsa-miR-500a-3p, hsa-miR-7151-3p, hsa-miR-3685, hsa-miR-8060, hsa-miR-6817-3p, hsa-miR-6809-3p, hsa-miR-616-5p, hsa-miR-20b-3p, hsa-miR-4450, hsa-miR-548aj-3p, hsa-miR-148b-3p, hsa-miR-5590-3p, hsa-miR-595, hsa-miR-744-5p, hsa-miR-3650, hsa-miR-6721-5p,
hsa-miR-4721, hsa-miR-23b-3p, hsa-miR-6732-5p, hsa-miR-6873-5p, hsa-miR-4639-3p, hsa-miR-4757-3p, hsa-miR-6749-3p, hsa-miR-4290, hsa-miR-504-5p, hsa-miR-151b, hsa-miR-6499-5p, hsa-miR-513b-5p, hsa-miR-628-5p, hsa-miR-30b-5p, hsa-miR-655-3p, hsa-miR-4733-3p, hsa-miR-4286, hsa-miR-1180-5p, hsa-miR-432-5p, hsa-miR-6783-3p, hsa-miR-3162-3p, hsa-miR-4457, hsa-let-7c-5p, hsa-miR-6848-3p, hsa-miR-3936,
hsa-miR-1910-3p, hsa-miR-5186, hsa-miR-548ao-3p, hsa-miR-6842-3p, hsa-miR-106b-5p, hsa-miR-6799-5p, hsa-miR-6077, hsa-miR-6748-3p, hsa-miR-4424, hsa-miR-4711-5p, hsa-miR-298, hsa-miR-218-1-3p, hsa-miR-1178-5p, hsa-miR-130b-3p, hsa-miR-15a-5p, hsa-miR-6760-5p, hsa-miR-544b, hsa-miR-552-3p, hsa-miR-1255a, hsa-miR-454-5p, hsa-miR-654-3p, hsa-miR-5683, hsa-miR-6868-3p, hsa-miR-221-3p, hsa-miR-93-5p,
hsa-miR-4787-5p, hsa-miR-596, hsa-miR-4291, hsa-miR-3684, hsa-miR-3159, hsa-miR-3714, hsa-miR-621, hsa-miR-3677-5p, hsa-miR-338-3p, hsa-miR-4726-3p, hsa-miR-4297, hsa-miR-412-3p, hsa-miR-766-3p, hsa-miR-378b, hsa-miR-2117, hsa-miR-379-3p, hsa-miR-516b-5p, hsa-miR-548x-3p, hsa-miR-211-3p, hsa-miR-23b-5p, hsa-miR-3191-5p, hsa-miR-448, hsa-miR-6761-5p, hsa-miR-6754-3p, hsa-miR-8084,
hsa-miR-4697-5p, hsa-miR-4766-5p, hsa-miR-6894-5p, hsa-miR-3150a-3p, hsa-miR-3127-5p, hsa-miR-6814-5p, hsa-miR-640, hsa-miR-1207-5p, hsa-miR-4306, hsa-miR-6888-5p, hsa-miR-30c-2-3p, hsa-miR-6727-5p, hsa-miR-320a-3p, hsa-miR-548x-5p, hsa-miR-516a-3p, hsa-miR-3150b-3p, hsa-miR-3678-5p, hsa-miR-548as-3p, hsa-miR-21-3p, hsa-miR-93-3p, hsa-miR-665, hsa-miR-4458, hsa-miR-4486, hsa-miR-30d-5p, hsa-miR-550a-3-5p,
hsa-miR-4707-5p, hsa-miR-4680-3p, hsa-miR-4668-5p, hsa-miR-3198, hsa-miR-3155a, hsa-miR-6785-3p, hsa-miR-4753-5p, hsa-miR-8087, hsa-miR-4538, hsa-miR-4514, hsa-miR-7843-3p, hsa-miR-29b-2-5p, hsa-miR-6805-5p, hsa-miR-34a-5p, hsa-miR-422a, hsa-miR-4663, hsa-miR-151a-5p, hsa-miR-7850-5p, hsa-miR-3674, hsa-miR-6084, hsa-miR-4735-5p, hsa-miR-4778-3p, hsa-miR-1306-5p, hsa-miR-30e-5p, hsa-miR-136-5p,
hsa-miR-7852-3p, hsa-miR-6812-3p, hsa-miR-4696, hsa-miR-5591-3p, hsa-miR-1304-5p, hsa-miR-6743-3p, hsa-miR-3665, hsa-miR-6856-5p, hsa-let-7g-3p, hsa-miR-4731-3p, hsa-miR-5587-5p, hsa-miR-502-3p, hsa-miR-4675, hsa-miR-3667-3p, hsa-miR-98-5p, hsa-miR-513a-5p, hsa-miR-6869-5p, hsa-miR-620, hsa-miR-99a-5p, hsa-let-7c-3p, hsa-miR-548g-3p, hsa-miR-4632-5p, hsa-miR-5589-3p, hsa-miR-650, hsa-miR-1-3p,
hsa-miR-103a-3p, hsa-miR-875-3p, hsa-miR-548an, hsa-miR-6826-3p, hsa-miR-6892-3p, hsa-miR-199b-5p, hsa-miR-5002-5p, hsa-miR-7851-3p, hsa-miR-4516, hsa-miR-4768-3p, hsa-miR-6821-3p, hsa-miR-6859-3p, hsa-miR-4793-5p, hsa-miR-31-3p, hsa-miR-519a-3p, hsa-miR-188-5p, hsa-miR-4688, hsa-miR-6891-5p, hsa-miR-873-5p, hsa-miR-3612, hsa-miR-6789-5p, hsa-miR-3667-5p, hsa-miR-3120-5p, hsa-miR-4784, hsa-miR-154-3p,
hsa-miR-6734-5p, hsa-miR-302d-3p, hsa-miR-27a-5p, hsa-miR-3679-3p, hsa-miR-494-3p, hsa-miR-5000-3p, hsa-miR-6828-3p, hsa-miR-552-5p, hsa-miR-3185, hsa-miR-548e-3p, hsa-miR-1183, hsa-miR-6860, hsa-miR-1470, hsa-miR-4726-5p, hsa-miR-939-3p, hsa-miR-6771-5p, hsa-miR-6766-5p, hsa-miR-6803-5p, hsa-miR-3182, hsa-miR-488-3p, hsa-miR-34a-3p, hsa-miR-6509-3p, hsa-miR-34c-5p, hsa-miR-3925-3p, hsa-miR-6832-3p,
hsa-miR-519d-3p, hsa-miR-182-5p, hsa-miR-125b-5p, hsa-miR-450a-2-3p, hsa-miR-4418, hsa-miR-1537-5p, hsa-miR-99b-5p, hsa-miR-3928-3p, hsa-miR-1343-3p, hsa-miR-30c-5p, hsa-miR-6085, hsa-miR-3125, hsa-miR-6748-5p, hsa-miR-4735-3p, hsa-miR-664b-5p, hsa-miR-3613-5p, hsa-miR-223-5p, hsa-miR-3670, hsa-miR-302a-3p, hsa-miR-548c-5p, hsa-miR-124-3p, hsa-miR-563, hsa-miR-499a-3p, hsa-miR-498-5p, hsa-miR-527,
hsa-miR-4668-3p, hsa-miR-4680-5p, hsa-miR-3144-5p, hsa-miR-4682, hsa-miR-6505-5p, hsa-miR-5588-3p, hsa-miR-938, hsa-miR-5587-3p, hsa-miR-6768-5p, hsa-miR-6513-3p, hsa-miR-4488, hsa-miR-6811-3p, hsa-miR-1250-3p, hsa-miR-3610, hsa-miR-524-3p, hsa-miR-7109-5p, hsa-miR-548o-5p, hsa-miR-516b-3p, hsa-miR-6744-3p, hsa-miR-181d-5p, hsa-miR-758-5p, hsa-miR-6799-3p, hsa-miR-301a-3p, hsa-miR-548y, hsa-miR-548ah-3p,
hsa-miR-761, hsa-miR-19b-2-5p, hsa-miR-484, hsa-miR-302e, hsa-miR-365b-5p, hsa-miR-6883-3p, hsa-miR-3178, hsa-miR-495-3p, hsa-miR-4524a-3p, hsa-miR-486-3p, hsa-miR-378f, hsa-miR-6074, hsa-miR-25-5p, hsa-miR-6791-5p, hsa-miR-361-5p, hsa-miR-6514-3p, hsa-miR-6763-3p, hsa-miR-105-5p, hsa-miR-1912-3p, hsa-miR-3918, hsa-miR-1202, hsa-miR-483-3p, hsa-miR-6759-5p, hsa-miR-5692b, hsa-miR-4762-3p,
hsa-miR-520d-3p, hsa-miR-7845-5p, hsa-miR-4446-5p, hsa-miR-5680, hsa-miR-6763-5p, hsa-miR-3609, hsa-miR-95-5p, hsa-miR-1237-5p, hsa-miR-4718, hsa-miR-222-3p, hsa-miR-4664-5p, hsa-miR-4278, hsa-miR-6741-3p, hsa-miR-4761-3p, hsa-miR-6834-5p, hsa-miR-655-5p, hsa-miR-6825-5p, hsa-miR-507, hsa-miR-6088, hsa-miR-7977, hsa-miR-6754-5p, hsa-miR-5196-3p, hsa-miR-4284, hsa-miR-146b-5p, hsa-miR-3616-3p,
hsa-miR-6878-3p, hsa-miR-367-5p, hsa-miR-499b-3p, hsa-miR-6871-5p, hsa-miR-3179, hsa-miR-217-5p, hsa-miR-4772-3p, hsa-miR-622, hsa-miR-7109-3p, hsa-miR-922, hsa-let-7i-5p, hsa-miR-4802-3p, hsa-miR-519b-3p, hsa-miR-6778-5p, hsa-miR-7-1-3p, hsa-miR-148a-5p, hsa-miR-6771-3p, hsa-let-7d-5p, hsa-miR-4256, hsa-miR-361-3p, hsa-miR-192-3p, hsa-miR-146a-5p, hsa-miR-3913-5p, hsa-miR-1468-3p, hsa-miR-4723-3p,
hsa-miR-4320, hsa-miR-1226-5p, hsa-miR-129-1-3p, hsa-miR-3151-3p, hsa-miR-3199, hsa-miR-6889-5p, hsa-miR-6726-3p, hsa-miR-6133, hsa-miR-6859-5p, hsa-miR-411-5p, hsa-miR-5571-3p, hsa-miR-7111-3p, hsa-miR-6779-3p, hsa-miR-4529-5p, hsa-miR-6733-3p, hsa-miR-548g-5p, hsa-miR-1226-3p, hsa-miR-5000-5p, hsa-miR-302c-5p, hsa-miR-3915, hsa-miR-519c-3p, hsa-miR-4260, hsa-miR-4797-5p, hsa-miR-501-3p, hsa-miR-32-5p,
hsa-miR-4422, hsa-miR-1275, hsa-miR-371a-5p, hsa-miR-8065, hsa-miR-4659a-3p, hsa-miR-6717-5p, hsa-miR-192-5p, hsa-miR-5196-5p, hsa-miR-5190, hsa-miR-4508, hsa-miR-6127, hsa-miR-585-3p, hsa-miR-624-5p, hsa-miR-5007-3p, hsa-miR-4717-3p, hsa-miR-3663-5p, hsa-miR-6770-5p, hsa-miR-4640-5p, hsa-miR-593-3p, hsa-miR-6867-5p, hsa-miR-6772-3p, hsa-miR-6830-5p, hsa-miR-3622a-3p, hsa-miR-2116-3p, hsa-miR-3675-3p,
hsa-miR-3929, hsa-miR-764, hsa-miR-7150, hsa-miR-125b-2-3p, hsa-miR-4435, hsa-miR-509-5p, hsa-miR-605-3p, hsa-miR-1294, hsa-miR-6130, hsa-miR-6808-5p, hsa-miR-362-3p, hsa-miR-4708-3p, hsa-miR-3167, hsa-miR-3529-3p

microRNA set: Fc gamma R-mediated phagocytosis
